Organism: Homo sapiens
Source: Harmonizome dataset Pathway Commons Protein-Protein Interactions
Set type: interacting protein
Association: protein-protein associations from low-throughput or high-throughput protein-protein interaction data
Measurement: association by data aggregation

Genes (87):
ACTA1 AMOT ANKRD28 ANKRD44 ANKRD52 ARHGEF7 ATXN2L BASP1 BUB3 C1orf116 CALD1 CDK11A CHD8 CORO1C CRLF3 CSNK1D DBN1 DCAF7 DHX8 DNAJA2 DOCK6 DOCK7 DOCK8 DOCK9 DST
DYRK1A EPB41L5 ERBIN HSPA1B IPO11 IRS1 ITGB4 LATS1 LATS2 LEMD3 LIMA1 LRCH2 LRCH3 MAP4K4 MAPK1 MOB1A MOB1B MOB2 NHERF2 NOTCH1 OPA1 PABPC1 PJA1 PPP6C PPP6R1
PPP6R2 PPP6R3 PSPC1 PTPN14 PTPN6 RAB11FIP5 RASSF2 RASSF5 RNF2 RPL3 RPL4 RSU1 SACK1G SAV1 SIK3 SLC25A12 SMAD2 SMAD3 SMAD4 SMURF2 SNW1 SQOR STK3 STK38L STK4
SUGT1 SUMO1 TCP1 TPM1 U2AF2 UBC USP7 VAV2 WWP2 YTHDF2 YY1 ZFYVE9

Gene list: LRCH1
leucine-rich repeats and calponin homology (CH) domain containing 1. This gene encodes a protein with a leucine-rich repeat and a calponin homology domain. Polymorphism in this gene may be associated with susceptibililty to knee osteoarthritis. Alternative splicing results in multiple transcript variants encoding different isoforms. [provided by RefSeq, Mar 2010] (NCBI Entrez Gene Database, 23143)
Link: http://www.ncbi.nlm.nih.gov/gene/23143
